Structure: P9.p
Species: Caenorhabditis elegans
Database: WormBase anatomy annotations
Description: descendent cell of P9, posterior
Identifier: WBbt:0006897
Parent terms: is a post-embryonic cell

Genes expressed here (15):
- ref-2 (Zinc finger transcription factor ref-2): WBPaper00005355
- sel-2 (Putative neurobeachin homolog): uncertain, WBPaper00005281
- bar-1 (Beta-catenin/armadillo-related protein 1): WBPaper00045644
- ddb-1 (DNA damage-binding protein 1): WBPaper00028868
- nhr-25 (Nuclear hormone receptor family member nhr-25): WBPaper00024419
- mab-5 (Homeobox protein mab-5): WBPaper00001798
- lin-31 (Protein lin-31): WBPaper00003078
- ect-2 (Protein ECT2): WBPaper00026774
- sur-2 (Mediator of RNA polymerase II transcription subunit 23): WBPaper00002286
- sur-5 (Acetoacetyl-CoA synthetase): uncertain, WBPaper00003142
- lin-12 (lin-12/Notch intracellular domain): WBPaper00041920
- cki-1 (Cyclin-dependent kinase inhibitor 1): WBPaper00029059
- lin-14 (Protein lin-14): WBPaper00001137; WBPaper00001468
- ceh-20 (Homeobox protein ceh-20): WBPaper00025016
- eps-8 (SAM domain-containing protein;SH3 domain-containing protein): WBPaper00027626
